Organism: Rattus norvegicus
Source: Rat Genome Database disease ontology annotations
Evidence codes: ISO sequence orthology

Genes annotated directly (1):
- Tmtc4 (transmembrane O-mannosyltransferase targeting cadherins 4): ISO from ClinVar PMID:24375697

Disease: Worster-Drought Syndrome
Identifier: DOID:9007853
Synonyms: Congenital suprabulbar paresis
Parent terms: is a Sturge-Weber syndrome; is a intellectual disability; is a syndrome; is a progressive bulbar palsy; is a Dysarthria
